Organism: Homo sapiens
Source: Probes & Drugs

Targets (7):
- ADORA3 (adenosine A3 receptor): biochemical pActivity 4.74
- SLC6A4 (solute carrier family 6 member 4): biochemical pActivity 4.58
- SLC18A2 (solute carrier family 18 member A2): biochemical pActivity 4.7
- SLC5A1 (solute carrier family 5 member 1): inhibitor; biochemical pActivity 6.2; cellular pActivity 6.15
- ABCB11 (ATP binding cassette subfamily B member 11): biochemical pActivity 4.42
- SLC5A2 (solute carrier family 5 member 2): inhibitor; biochemical pActivity 8.4; cellular pActivity 8.36; drug target
- SLC6A3 (solute carrier family 6 member 3): biochemical pActivity 5.45

Compound: CANAGLIFLOZIN
